Set: BL5754 (ZFPM1)
Species: Homo sapiens
Database: Harmonizome dataset NURSA Protein Complexes
Set type: protein complex
Association: protein-protein complex associations by identification of protein in complex recovered using IP-MS
Measurement: protein complex by immuno-precipitation followed by mass spectrometry

Genes (89):
- ACTG1 (actin gamma 1)
- ACTG2 (actin gamma 2, smooth muscle)
- ARFGAP3 (ARF GTPase activating protein 3)
- CCT3 (chaperonin containing TCP1 subunit 3)
- COPB1 (coat protein complex I subunit beta 1)
- CSNK2A2 (casein kinase 2 alpha 2)
- CSNK2B (casein kinase 2 beta)
- CSTA (cystatin A)
- DDX17 (DEAD-box helicase 17)
- DDX39A (DExD-box helicase 39A)
- DDX5 (DEAD-box helicase 5)
- DNM1L (dynamin 1L)
- DSG1 (desmoglein 1)
- DSP (desmoplakin)
- EEF1A1 (eukaryotic translation elongation factor 1 alpha 1)
- EEF1A2 (eukaryotic translation elongation factor 1 alpha 2)
- EEF1B2 (eukaryotic translation elongation factor 1 beta 2)
- EEF1G (eukaryotic translation elongation factor 1 gamma)
- EFTUD2 (elongation factor Tu GTP binding domain containing 2)
- EIF3J (eukaryotic translation initiation factor 3 subunit J)
- EIF4A3 (eukaryotic translation initiation factor 4A3)
- EML2 (EMAP like 2)
- EML4 (EMAP like 4)
- EPS15L1 (epidermal growth factor receptor pathway substrate 15 like 1)
- FLNA (filamin A)
- FLNB (filamin B)
- GCN1 (GCN1 activator of EIF2AK4)
- GDI2 (GDP dissociation inhibitor 2)
- GOLGA1 (golgin A1)
- GTF2I (general transcription factor IIi)
- GTF3C5 (general transcription factor IIIC subunit 5)
- HDAC1 (histone deacetylase 1)
- HNRNPU (heterogeneous nuclear ribonucleoprotein U)
- HSD17B4 (hydroxysteroid 17-beta dehydrogenase 4)
- HSP90AA1 (heat shock protein 90 alpha family class A member 1)
- HSP90AB1 (heat shock protein 90 alpha family class B member 1)
- HSPA1B (heat shock protein family A (Hsp70) member 1B)
- HSPA1L (heat shock protein family A (Hsp70) member 1 like)
- HSPA2 (heat shock protein family A (Hsp70) member 2)
- HSPA5 (heat shock protein family A (Hsp70) member 5)
- HSPA6 (heat shock protein family A (Hsp70) member 6)
- HSPA8 (heat shock protein family A (Hsp70) member 8)
- HSPA9 (heat shock protein family A (Hsp70) member 9)
- HSPB1 (heat shock protein family B (small) member 1)
- HSPD1 (heat shock protein family D (Hsp60) member 1)
- LDHA (lactate dehydrogenase A)
- LMNA (lamin A/C)
- LMO7 (LIM domain 7)
- LYZ (lysozyme)
- MAD1L1 (mitotic arrest deficient 1 like 1)
- MATR3 (matrin 3)
- MYH14 (myosin heavy chain 14)
- MYH9 (myosin heavy chain 9)
- NUMA1 (nuclear mitotic apparatus protein 1)
- OR2Y1 (olfactory receptor family 2 subfamily Y member 1)
- PIK3C3 (phosphatidylinositol 3-kinase catalytic subunit type 3)
- PIK3R4 (phosphoinositide-3-kinase regulatory subunit 4)
- PRPF31 (pre-mRNA processing factor 31)
- PUF60 (poly(U) binding splicing factor 60)
- RAB5A (RAB5A, member RAS oncogene family)
- RAB5B (RAB5B, member RAS oncogene family)
- RAB5C (RAB5C, member RAS oncogene family)
- RBBP7 (RB binding protein 7, chromatin remodeling factor)
- RBMX (RNA binding motif protein X-linked)
- RFC2 (replication factor C subunit 2)
- RFC4 (replication factor C subunit 4)
- RIF1 (replication timing regulatory factor 1)
- RPL10A (ribosomal protein L10a)
- SAFB (scaffold attachment factor B)
- SEPTIN2 (septin 2)
- SEPTIN7 (septin 7)
- SMARCC2 (SWI/SNF related BAF chromatin remodeling complex subunit C2)
- SNRNP200 (small nuclear ribonucleoprotein U5 subunit 200)
- TAF6 (TATA-box binding protein associated factor 6)
- TARDBP (TAR DNA binding protein)
- TCOF1 (treacle ribosome biogenesis factor 1)
- TNIK (TRAF2 and NCK interacting kinase)
- TRIP13 (thyroid hormone receptor interactor 13)
- TUBA1C (tubulin alpha 1c)
- TUBA3E (tubulin alpha 3e)
- TUBA4A (tubulin alpha 4a)
- TUBB (tubulin beta class I)
- TUBB2A (tubulin beta 2A class IIa)
- TUBB4B (tubulin beta 4B class IVb)
- TUBB6 (tubulin beta 6 class V)
- VIM (vimentin)
- YWHAG (tyrosine 3-monooxygenase/tryptophan 5-monooxygenase activation protein gamma)
- ZFPM1 (zinc finger protein, FOG family member 1)
- ZMYND8 (zinc finger MYND-type containing 8)
